Organism: Saccharomyces cerevisiae S288C
Source: Alliance of Genome Resources disease annotations
Evidence codes: IEA electronic annotation; ISS sequence or structural similarity

Associated genes (1):
- COQ6 (putative N,N-dimethylaniline monooxygenase COQ6): implicated, ISS based on COQ6 (Hsa) PMID:28044327 | implicated via orthology, IEA based on COQ6 (Hsa), Coq6 (Dme)

Disease: primary coenzyme Q10 deficiency 6
A primary coenzyme Q10 deficiency that has material basis in an autosomal recessive mutation of the COQ6 gene on chromosome 14q24.3.
Identifier: DOID:0070243
Synonyms: COQ10D6; COQ6-RELATED CONDITION; familial steroid-resistant nephrotic syndrome with sensorineural deafness
Parent terms: is a coenzyme Q10 deficiency disease
